Organism: Homo sapiens
Source: DGIdb

Targets (6):
- CHRM2 (cholinergic receptor muscarinic 2): inhibitor; ChEMBL
- CHRM3 (cholinergic receptor muscarinic 3): inhibitor; ChEMBL
- CHR: TTD
- CHRM1 (cholinergic receptor muscarinic 1): inhibitor; ChEMBL
- CHRM5 (cholinergic receptor muscarinic 5): inhibitor; ChEMBL
- CHRM4 (cholinergic receptor muscarinic 4): inhibitor; ChEMBL

Compound: SOFPIRONIUM BROMIDE
